Phenotype: decreased femur compact bone thickness
Species: Mus musculus
Database: Mouse Genome Informatics, Mammalian Phenotype annotations of single-gene genotypes
Description: reduced width of the superficial layer of compact bone at the midpoint of the femur
Identifier: MP:0013624
Synonyms: decreased femur cortical bone morphology thickness; decreased femur dense bone thickness; decreased femur lamellar bone thickness; reduced femur cortical bone morphology thickness; reduced femur dense bone thickness; reduced femur lamellar bone thickness
Parent terms: is a decreased compact bone thickness; is a abnormal femur compact bone thickness

Genes whose perturbation gives this phenotype (16):
- Tent5a (terminal nucleotidyltransferase 5A): Tent5a<m1Mhda>/Tent5a<m1Mhda> PMID:26803617
- Ebf2 (early B cell factor 2): Ebf2<tm1.1Ggc>/Ebf2<tm1.1Ggc> PMID:16326388
- Tshr (thyroid stimulating hormone receptor): Tshr<hyt>/Tshr<hyt> PMID:17932107
- Arhgap1 (Rho GTPase activating protein 1): Arhgap1<tm1Yizh>/Arhgap1<tm1Yizh> PMID:17227869
- Kl (klotho): Kl<kl>/Kl<kl> PMID:10430604; Kl<ecalc1>/Kl<ecalc1> PMID:25860694; Kl<ecalc2>/Kl<ecalc2> PMID:25860694
- Pax8 (paired box 8): Pax8<tm1Pgr>/Pax8<tm1Pgr> PMID:17932107
- Ppib (peptidylprolyl isomerase B): Ppib<Gt(RST139)Byg>/Ppib<Gt(RST139)Byg> PMID:24968150
- Ibsp (integrin binding sialoprotein): Ibsp<tm1Jeau>/Ibsp<tm1Jeau> PMID:18458111
- Fgfr3 (fibroblast growth factor receptor 3): Fgfr3<tm1.1Aomw>/Fgfr3<tm1.1Aomw> PMID:19086028; Fgfr3<tm1.1Aomw>/Fgfr3<+> PMID:19086028
- Clec11a (C-type lectin domain family 11, member a): Clec11a<em1Sjm>/Clec11a<em1Sjm> PMID:27976999
- Slc24a3 (solute carrier family 24 (sodium/potassium/calcium exchanger), member 3): Slc24a3<em#Ebje>/Slc24a3<em#Ebje> PMID:28602864
- Snx10 (sorting nexin 10): Snx10<em1Ael>/Snx10<em1Ael> PMID:32278070; Snx10<em2Ael>/Snx10<em2Ael> PMID:32278070
- Sfrp4 (secreted frizzled-related protein 4): Sfrp4<tm1.1Lex>/Sfrp4<tm1.1Lex> PMID:27355534; Sfrp4<tm1.1Blan>/Sfrp4<tm1.1Blan> PMID:27355534
- Notch2 (notch 2): Notch2<tm1.1Hhtg>/Notch2<+> PMID:28856714
- Bmncr (bone marrow associated noncoding RNA): Bmncr<tm1.1Xhl>/Bmncr<tm1.1Xhl> PMID:30352426
- Pls3 (plastin 3 (T-isoform)): Pls3<tm1d(EUCOMM)Wtsi>/Pls3<tm1d(EUCOMM)Wtsi> PMID:30204862; Pls3<tm1d(EUCOMM)Wtsi>/Y PMID:30204862
